Gene list: TE-441-T
Species: Homo sapiens
Database: Harmonizome dataset Sanger Dependency Map Cancer Cell Line Proteomics
Description: cell line derived from Rhabdomyosarcoma Tumour (Cell Model Passports, SIDM01173)
Link: https://cellmodelpassports.sanger.ac.uk/passports/SIDM01173
Set type: cell line
Association: gene-cell line associations by differential expression of genes across cell lines
Measurement: protein expression by mass spectrometry

Higher abundance (97):
RASIP1 ACAT2 DPP7 USP10 PURA UHRF2 ZNF217 MAMLD1 HMG20A PIP4K2B ADD1 PSMD5 FLYWCH2 MRI1 RRN3 ASTN1 MIA3 EDF1 MCC UPF3B DGCR8 CTSH ECHDC3 GPHN AQR
UBASH3B ARVCF PPP3CA HIC1 PTK2 CEP131 SPAG9 EPHX2 RBPJ MAX NACC1 SORBS3 CLIC4 ENO1 TBCC ISYNA1 ECE1 FZD7 MLXIPL TBC1D13 CD276 AIDA TUBB4B LPCAT1 STOM
ATXN7L3B SEC16A TTC38 RSF1 VGF CSNK1E WNK1 PXDN BID IDI1 AP2A2 ETS1 ASMTL ELOA PDCL AP3S1 TRIT1 IFT122 CRK PIN1 ACSF2 AVEN MAPK8IP3 SSNA1 CALB1
DYNLT1 TOR1B EBF2 ABAT SUGP2 MAP1S HOOK3 UAP1L1 SLC7A6OS CTBP1 APPL1 SLAIN2 IGF2R KHDRBS3 NAGA CRAT AAMDC GYS1 RAPH1 PHPT1 FOXC2 TLE3

Lower abundance (99):
- ABL2 (ABL proto-oncogene 2, non-receptor tyrosine kinase)
- AGPAT5 (1-acylglycerol-3-phosphate O-acyltransferase 5)
- ARMC10 (armadillo repeat containing 10)
- ATAD3A (ATPase family AAA domain containing 3A)
- B4GAT1 (beta-1,4-glucuronyltransferase 1)
- BAZ1A (bromodomain adjacent to zinc finger domain 1A)
- BUB1B (BUB1 mitotic checkpoint serine/threonine kinase B)
- CCDC88B (coiled-coil and HOOK domain protein 88B)
- CCNT1 (cyclin T1)
- CCSER2 (coiled-coil serine rich protein 2)
- CDCA7 (cell division cycle associated 7)
- CEND1 (cell cycle exit and neuronal differentiation 1)
- CEPT1 (choline/ethanolamine phosphotransferase 1)
- CHUK (component of inhibitor of nuclear factor kappa B kinase complex)
- COX20 (cytochrome c oxidase assembly factor COX20)
- DAPK1 (death associated protein kinase 1)
- DDX10 (DEAD-box helicase 10)
- DIP2B (DIP2 acetate--CoA ligase B (putative))
- DLG1 (discs large MAGUK scaffold protein 1)
- DNTTIP1 (deoxynucleotidyltransferase terminal interacting protein 1)
- ESF1 (ESF1 nucleolar pre-rRNA processing protein)
- FKBP11 (FKBP prolyl isomerase 11)
- FOXP1 (forkhead box P1)
- FRMD8 (FERM domain containing 8)
- GAR1 (GAR1 ribonucleoprotein)
- GGACT (gamma-glutamylamine cyclotransferase)
- GLS (glutaminase)
- GNAQ (G protein subunit alpha q)
- GNL2 (G protein nucleolar 2)
- GPAA1 (glycosylphosphatidylinositol anchor attachment 1)
- GPN1 (GPN-loop GTPase 1)
- GSTK1 (glutathione S-transferase kappa 1)
- GSTO1 (glutathione S-transferase omega 1)
- GTF2H1 (general transcription factor IIH subunit 1)
- GTPBP10 (GTP binding protein 10)
- HDAC3 (histone deacetylase 3)
- HM13 (histocompatibility minor 13)
- HMGN4 (high mobility group nucleosomal binding domain 4)
- HOXD3 (homeobox D3)
- HSPA4L (heat shock protein family A (Hsp70) member 4 like)
- IFIT5 (interferon induced protein with tetratricopeptide repeats 5)
- ITGA11 (integrin subunit alpha 11)
- ITM2A (integral membrane protein 2A)
- JADE3 (jade family PHD finger 3)
- KIF18B (kinesin family member 18B)
- KRT2 (keratin 2)
- KRT9 (keratin 9)
- LAMB3 (laminin subunit beta 3)
- MAP7D3 (MAP7 domain containing 3)
- MARCKSL1 (MARCKS like 1)
- MCCC1 (methylcrotonyl-CoA carboxylase subunit 1)
- MICAL3 (microtubule associated monooxygenase, calponin and LIM domain containing 3)
- MPDZ (multiple PDZ domain crumbs cell polarity complex component)
- MRM1 (mitochondrial rRNA methyltransferase 1)
- MRPS7 (mitochondrial ribosomal protein S7)
- MTHFD1L (methylenetetrahydrofolate dehydrogenase (NADP+ dependent) 1 like)
- MTMR6 (myotubularin related protein 6)
- MYO19 (myosin XIX)
- MYO1B (myosin IB)
- MZT2A (mitotic spindle organizing protein 2A)
- NLN (neurolysin)
- NR2C2AP (nuclear receptor 2C2 associated protein)
- NUP205 (nucleoporin 205)
- OPA1 (OPA1 mitochondrial dynamin like GTPase)
- PAM16 (presequence translocase associated motor 16)
- PDE3A (phosphodiesterase 3A)
- PHLDB1 (pleckstrin homology like domain family B member 1)
- PNPT1 (polyribonucleotide nucleotidyltransferase 1)
- POLR1A (RNA polymerase I subunit A)
- POLRMT (RNA polymerase mitochondrial)
- PON2 (paraoxonase 2)
- PPIC (peptidylprolyl isomerase C)
- PTPRU (protein tyrosine phosphatase receptor type U)
- PTRH2 (peptidyl-tRNA hydrolase 2)
- PVR (PVR cell adhesion molecule)
- RAB35 (RAB35, member RAS oncogene family)
- RAB4A (RAB4A, member RAS oncogene family)
- RAD50 (RAD50 double strand break repair protein)
- RAP1A (RAP1A, member of RAS oncogene family)
- RCC1 (regulator of chromosome condensation 1)
- RRP12 (ribosomal RNA processing 12 homolog)
- S100A6 (S100 calcium binding protein A6)
- SBNO1 (strawberry notch homolog 1)
- SCAF11 (SR-related CTD associated factor 11)
- SLC44A2 (solute carrier family 44 member 2 (CTL2 blood group))
- STK26 (serine/threonine kinase 26)
- TAGLN2 (transgelin 2)
- TCF3 (transcription factor 3)
- TFRC (transferrin receptor)
- TIMM17A (translocase of inner mitochondrial membrane 17A)
- TIMM21 (translocase of inner mitochondrial membrane 21)
- TIPIN (TIMELESS interacting protein)
- TMEM33 (transmembrane protein 33)
- TNIP1 (TNFAIP3 interacting protein 1)
- TRIM27 (tripartite motif containing 27)
- TRIP6 (thyroid hormone receptor interactor 6)
- TRMT10C (tRNA methyltransferase 10C, mitochondrial RNase P subunit)
- WDR46 (WD repeat domain 46)
- ZMPSTE24 (zinc metallopeptidase STE24)
